Organism: Rattus norvegicus
Source: Rat Genome Database disease ontology annotations
Evidence codes: IEP expression pattern; ISO sequence orthology

Genes annotated directly (4):
- Agt (angiotensinogen): ISO from CTD PMID:7182184
- Slc4a1 (solute carrier family 4 member 1 (Diego blood group)): IEP PMID:10600930
- Slc12a1 (solute carrier family 12 member 1): ISO from ClinVar PMID:19096086
- Slc4a2 (solute carrier family 4 member 2): IEP PMID:17367404

Further genes annotated to more specific terms (2):
Las1l, Sars2

Disease: Alkalosis
A pathological condition that removes acid or adds base to the body fluids.
Identifier: DOID:9007331
Synonyms: Alkaloses
Parent terms: is a Acid-Base Imbalance
Child terms with annotated genes: HUPRA Syndrome (1); Respiratory Alkalosis (1)
